Transcription factor: TFEB (transcription factor EB)
Species: Homo sapiens
Database: ChEA3 tissue library, skin
Content: genes co-expressed with the factor in samples of this tissue

Co-expressed genes (300):
PLEKHH3, RHBDF2, APBA3, CTTN, TAPBP, COLGALT1, FAM114A1, PRICKLE3, TBC1D10A, MPST, ATF6B, ALDOA, GTF2IRD1, RP11-30K9.1, EIF1, LYL1, ARHGAP1, RARG, FCSK, BLVRB, KCNJ5, UBOX5, TMEM256-PLSCR3, UNC13D, FOS,
TBC1D2, SYTL1, RP1-40G4P.1, TNK2, ZNF516, CNP, TRIM7, SEC31A, RPH3AL, SIRT7, UBXN1, PDXK, NR1I3, ZNF213, MAP3K10, PLEKHM1, CC2D1A, MOB3A, TXLNA, SLC67A1, EIF4EP2, IGHMBP2, SPCS2P4, EGR1, RP11-57G10.1,
FBLIM1, JUNB, FTLP3, RPL15P18, CLEC4C, ITPRIP, SCAMP2, DUSP7, IL4R, ARHGAP27, FLYWCH1, RP11-49K24.6, ARF4, PMM1, PLCD3, SLAMF6, MROH1, AC018738.2, TPGS1, CEP170B, MICALL1, COL7A1, WBP2, CEBPD, FTLP2,
TEAD3, CIAO3, AC007325.1, PSME2P2, ZFPM1, DTX2, STARD10, HADHB, VAMP5, MYL12B, FTLP5, ARPC3, SMPD4P1, RP11-665C16.9, DMBT1L1, SSH3, MTCO3P21, FUT6, ZDHHC8BP, PRKD2, SH3BGRL3, ILK, FTL, RPL21P127, PIP4K2A,
NLRP1, CNOT12, DOCK6, SIRT2, STXBP2, RNASEK, EDEM1, PLA2G2D, ACTBP1, IL17RE, ETHE1, AVPI1, AXL, SIGLEC11, PLEKHM1P1, LRRC8A, SH2D6, PPP1R13L, HSPB1, RP11-553P9.1, LILRA2, CHP1, EEF1A1P28, RAP2B, CAPN1,
PITPNM1, ARAF, ZBTB7B, JAK3, EPS8L2, MAN1B1, EEF1GP1, MGLL, PRSS40A, KMT5A, NCF1, CD44, CCM2, AC073551.1, COX7A1, ANXA2, MKNK2, NXN, SLC10A3, SACK1G, ARID5B, CXCR5, ZFP36L2, EXD3, RP11-490K7.1,
TBXA2R, VPS37B, SEMA3F, PPP1R3G, EEF1A1P8, APOF, LY9, EEF1A1P14, RHOC, ANXA2P2, SLC9A1, RP11-687F6.4, RAET1K, CAGE1, MYO1C, SLC30A2, TAX1BP3, EEF1A1P36, NBPF17P, ZFPL1, GRK2, FURIN, SDC4, AC063976.7, RPL3P1,
SLC25A42, GPC1, CCDC159, CEACAM19, CAPZA1, SCAMP3, STIM1, AGBL4, RAC2, MRPS36P1, HPS1, DDIT4, BAIAP2, NHSL3, RP11-288E14.2, RPS16P9, PHYHD1, RP11-809N15.3, PER1, RP11-229P13.2, RPS6P20, BICC1, EVPLL, CARD14, DLK2,
NOS2P3, AK1, PITPNM3, RP11-169K16.8, SLC12A3, ZNF385A, SIDT1, TMEM150B, PDXDC2P, RP11-111F16.2, TOR4A, NUPR1, SACK1H, EEF1A1P38, RPL3P7, TMPRSS3, RP11-175P13.3, HSP90AA6P, TMC4, NBPF14, GAPDHP1, FTLP1, ADAM15, GSTP1, TBX6,
S100A6, CAMTA2, HERPUD1, TRIP10, CHURC1-FNTB, CPT1A, SH3BP1, RP11-434D2.11, VAV1, SNX15, NPM1P34, STOM, CCDC88B, RAD23A, ASCC2, CTC-543D15.1, RTL10, EVI5L, HNRNPA1P19, ARPC2, OCEL1, PCED1B, PLCH2, CTD-2063L20.1, KCNC2,
EEF1A1P9, TMEM61, GAPDHP65, NPM1P8, ANXA2P1, SUSD6, GAPDHP71, PDILT, PKP3, CTD-2060C23.1, LA16C-360H6.2, C1DP1, MYLKP1, NAB2, RP11-260N14.1, FKBP1C, PTGR1, TOM1L2, CCDC12, OSTC, XYLT2, KCTD11, ABCB8, FOSB, TMEM80,
CYP3A43, NDUFV2P1, TRPM4, RP11-339B9.1, ARPC1A, RP5-988G15.1, POLD4, ARHGEF4, PPARD, RPL7P59, DNAJC3, GAPDHP69, ORAI1, TSC22D4, RP11-244E17.1, SLC48A1, PSD4, RHOG, TMUB2, RP11-353H3.1, RPS3AP49, TOLLIP, ERO1A, TMEM263, TAGLN2
